Phenotype: hypoplastic trabecular meshwork
Species: Mus musculus
Database: Mouse Genome Informatics, Mammalian Phenotype annotations of single-gene genotypes
Description: decrease in the number of normal cells in normal arrangement in the trabecular meshwork of the eye, typically resulting in decreased size
Identifier: MP:0004223
Synonyms: trabecular meshwork hypoplasia
Parent terms: is a abnormal trabecular meshwork morphology

Genes whose perturbation gives this phenotype (6):
- Lgr4 (leucine-rich repeat-containing G protein-coupled receptor 4): Lgr4<Gt(LST020)Byg>/Lgr4<Gt(LST020)Byg> PMID:18424556
- Prss56 (serine protease 56): Prss56<glcr4>/Prss56<glcr4> PMID:21532570
- Foxc1 (forkhead box C1): Foxc1<tm1Blh>/Foxc1<+> PMID:12624268
- Bmp4 (bone morphogenetic protein 4): Bmp4<tm1Blh>/Bmp4<+> PMID:11722794
- Foxf2 (forkhead box F2): Foxf2<W174R>/Foxf2<+> PMID:22022403
- Cyp1b1 (cytochrome P450, family 1, subfamily b, polypeptide 1): Cyp1b1<tm1Gonz>/Cyp1b1<tm1Gonz> PMID:12624268
